# UDP-N-acetylglucosamine transferase complex

Organism: Candida albicans SC5314
Source: Gene Ontology annotations
Aspect: cellular component
Evidence codes: IBA biological aspect of ancestor

A multienzyme, heterooligomeric complex involved in dolichyl-linked oligosaccharide synthesis. In yeast the complex is composed of Alg7p, which catalyzes the first step (GlcNAc1-PP-Dol from dolichol-phosphate and UDP-GlcNAc), and Alg13p plus Alg14p, the catalytic and anchoring subunits respectively, which together catalyze the second step (GlcNAc2-PP-dolichol from GlcNAc1-PP-Dol and UDP-GlcNAc) of dolichyl-linked oligosaccharide synthesis.

Genes annotated directly (1):
- CAALFM_C210790CA (N-acetylglucosaminyldiphosphodolichol N-acetylglucosaminyltransferase anchoring subunit): part of, IBA

Identifier: GO:0043541
Parent terms: is a transferase complex, transferring phosphorus-containing groups; is a membrane protein complex; is a endoplasmic reticulum protein-containing complex; part of endoplasmic reticulum membrane
